Organism: Homo sapiens
Source: miEAA, GO Annotations mature

microRNAs (1):
hsa-miR-92a-3p

microRNA set: cellular response to fatty acid (GO:0071398)
